Organism: Homo sapiens
Source: ChEA3 tissue library, liver
Content: genes co-expressed with the factor in samples of this tissue

Co-expressed genes (300):
ZFP36, BTG2, DUSP1, CSRNP1, SPRY2, PPP1R15A, IRF8, NFKBIA, CCL3, DUSP2, FOS, IER2, RGS1, JUNB, ARHGAP9, JUN, AOAH, TRBJ1-3, ACAP1, KLRB1, ARAP2, TAGAP, TRBJ1-4, EOMES, TOMM20P2,
MCL1, GZMK, ALOX5AP, TRBJ1-1, CD160, TRBJ1-6, RP11-1094M14.7, CD3E, TRBJ1-2, NFKBIZ, CD69, ATF3, NR4A2, BTG1, PSTPIP1, ZFP36L2, NLRC3, CTD-2320J21.1, TRGV9, CXCR6, RASA2, FTH1P22, LAT2, IFNL1, RP11-452K12.6,
SLC4A10, GPR171, PIK3CD, PTPRC, PYHIN1, TRGJP2, SASH3, IL2RB, PTGER4, KLRC1, STK17A, PRKCH, PARP8, RP4-738P11.4, TRBJ1-5, GZMOP, FCMR, KLRF1, LCK, PTPN22, TRBC1, MYBL1, RP11-167N4.4, IL16, PTGDR,
COLQ, LAX1, TRBJ2-3, KLRK1, CYTIP, TRDJ1, ARHGAP45, PNRC1, DENND2D, CTC-550B14.10, SLAMF6, TMIGD2, LPXN, RASAL3, STAT4, CCL4, XCL1, MATK, FGD3, IGHV1OR15-1, RP11-294C11.4, TRBVA, RP11-23J18.1, TRDJ4, ID2,
IL12RB2, TIGIT, CD244, IKZF3, FASLG, SIGLEC7, RP4-742C19.12, RASSF5, TRBJ2-4, RGS2, SRSF5, PVRIG, MYLIP, FYN, CD96, KLRC3, TRGJP1, GIMAP6, ETS1, BTBD6P1, SYTL3, TRAJ48, TRBJ2-2P, SAMD3, H3-3B,
ARF6, WEE1, ADGRE5, CLEC2B, IER5, CLDND1, CXCR4, RPL29P29, CYRIB, LY9, PARVG, KRT73, PTPRCAP, TRGV10, BET1P1, AC004824.1, AC004824.2, CARMIL2, TOX, TMC8, RP11-277P12.6, TRGV7, IL23R, CMC1, FGR,
JUND, SRSF7, PIK3R5, JAK1, DEF6, RHOH, SLAMF7, DDX5, SLA, RASGRP1, CARD17P, NCR1, LCP2, ARHGAP30, TNFSF8, XCL2, DENND1C, RP11-848P1.7, IFNG, RPL38P4, SH2D1A, PWWP2AP1, PITPNC1, SH2D1B, TRAJ49,
SIGLEC17P, HNRNPA1P70, PTPN4, RCBTB2, RP11-95M15.2, TXK, KLRD1, TRAF3IP3, RASSF1, GIMAP1-GIMAP5, RP11-705C15.2, KLRC2, IRF1, STK10, PDE7A, LINGO3, SIPA1, RP11-1252D15.1, CD2, GPR68, TRGV8, TRAJ43, RAC2, CCL4L2, APOBEC3G,
TRBVB, YPEL1, HMGB3P32, MAP3K8, RPL21P38, LCP1, ITK, RUNX2, CD247, IPCEF1, ZC3H12A, CDK5R1, TRDC, GZMA, DNAJB1, RCSD1, TBC1D10C, TMEM247, STK17B, ERN1, BCORP1, RP11-548K12.5, TRGC2, TNFAIP3, TRIB1,
CHMP1B, CTD-2525I3.8, SEPTIN1, RNF125, TRGJP, TRBJ2-1, TSC22D3, INPP4A, TRGC1, TSC22D2, PIK3IP1, AC013264.1, CCDC88B, NCR3, KIR3DP1, PPP1R16B, ZDHHC20P1, CD53, GLCCI1, WBP1LP1, UBASH3A, INPP5D, SLFN12L, RP11-686D22.10, ADRB2,
TRBJ2-7, RP11-402J7.2, TYROBP, ST8SIA4, WDSUB1, LSP1, GFI1, TRDJ2, TRBJ2-2, CARD11, SYK, RP11-409K20.7, CORO7, CD300A, CYLD, RP11-282M24.1, ARID5A, MYO1F, KLRC4-KLRK1, HSPA6, IL18R1, CBFB, CORO1A, SLC15A4, THEMIS2,
TMSB10P1, ARHGEF3, IKZF1, RUNX3, KIR2DL4, EMB, KRTAP16-1, RP11-1094M14.8, GRK2, CD7, SCML4, TRAJ47, FOSB, GIMAP7, GIMAP3P, JAKMIP1, RBL2, FSD1, TRBJ2-5, RPL36P20, APBA2, TRAJ44, TCIRG1, E2F3P1, RP11-182I10.2

Transcription factor: KLF6 (KLF transcription factor 6)
